Organism: Aspergillus nidulans FGSC A4
Source: Gene Ontology annotations
Aspect: molecular function
Evidence codes: IBA biological aspect of ancestor; IEA electronic annotation

Genes annotated directly (3):
- ANIA_07239 (uncharacterized protein): enables, IBA; IEA
- ANIA_00193 (thiamine pyrophosphokinase-related protein): enables, IBA; IEA
- ANIA_01202 (protein ndxA): enables, IBA

GO term: 8-oxo-dGDP phosphatase activity
Catalysis of the reaction 8-oxo-dGDP + H2O = 8-oxo-dGMP + phosphate.
Identifier: GO:0044715
Parent terms: is a nucleoside diphosphate phosphatase activity
